ARHGAP42 (Homo sapiens): relations recorded in curated interaction databases

ARHGAP42 interacts with APOD (IntAct/BioGRID) [PMID 32203420]; ARHGAP26 (IntAct/BioGRID) [PMID 28514442, 33961781]; BTF3 (BioGRID) [PMID 32203420]; CAPZA2 (IntAct/BioGRID) [PMID 26496610]; CRK (IntAct/BioGRID) [PMID 31980649, 33961781]; CRKL (BioGRID) [PMID 33961781]; DEF6 (IntAct/BioGRID) [PMID 26186194, 28514442, 33961781]; DEK (IntAct/BioGRID) [PMID 32203420]; DENND2C (IntAct/BioGRID) [PMID 28514442, 33961781]; GCH1 (BioGRID) [PMID 33961781]; MACO1 (IntAct/BioGRID) [PMID 32203420]; MYO19 (IntAct/BioGRID) [PMID 26496610]; NACA (BioGRID) [PMID 32203420]; NEFL (BioGRID) [PMID 32203420]; PABPN1 (BioGRID) [PMID 32203420]; PLEC (BioGRID) [PMID 32203420]; QPCTL (BioGRID) [PMID 32203420]; RAC1 (BioGRID) [PMID 31871319]; RAC2 (BioGRID) [PMID 31871319]; RAC3 (BioGRID) [PMID 31871319]; SLIRP (BioGRID) [PMID 32203420]; SNX27 (BioGRID) [PMID 34315543]; VIRMA (BioGRID) [PMID 29507755]; ZRANB1 (BioGRID) [PMID 35944360].